GRIK3
Homo sapiens, miEAA, miRTarBase mature

microRNAs (53):
hsa-miR-6780a-3p, hsa-let-7f-2-3p, hsa-miR-3140-3p, hsa-miR-4666a-5p, hsa-miR-4731-5p, hsa-miR-338-3p, hsa-miR-144-3p, hsa-miR-5589-5p, hsa-miR-1277-5p, hsa-miR-1228-3p, hsa-miR-4691-5p, hsa-miR-493-5p, hsa-miR-6071, hsa-miR-617, hsa-miR-5581-3p, hsa-miR-6881-3p, hsa-miR-101-3p, hsa-miR-6792-3p, hsa-miR-6875-3p, hsa-miR-6757-3p, hsa-miR-8485, hsa-miR-3692-5p, hsa-miR-4659a-3p, hsa-miR-1185-2-3p, hsa-miR-5011-5p,
hsa-miR-6773-3p, hsa-miR-329-3p, hsa-miR-7111-3p, hsa-miR-670-3p, hsa-miR-1185-1-3p, hsa-miR-5699-3p, hsa-miR-8064, hsa-miR-1238-3p, hsa-miR-1226-3p, hsa-miR-634, hsa-miR-6749-3p, hsa-miR-93-3p, hsa-miR-6748-3p, hsa-miR-190a-3p, hsa-miR-362-3p, hsa-miR-586, hsa-miR-448, hsa-miR-365b-5p, hsa-miR-4421, hsa-miR-3177-5p, hsa-miR-4778-3p, hsa-miR-4686, hsa-miR-365a-5p, hsa-miR-6728-3p, hsa-miR-4659b-3p,
hsa-miR-5193, hsa-miR-1255b-2-3p, hsa-miR-1278
